D_v pole amplifying support cells, Hair
Danio rerio, singleCellBase

Papers: scRNA-Seq reveals distinct stem cell populations that drive hair cell regeneration after loss of Fgf and Notch signaling
Tissue: Hair

Markers, PMID 30681411 (1):
sost
